# brown fat cell differentiation

Organism: Canis lupus familiaris
Source: Gene Ontology annotations
Aspect: biological process
Evidence codes: IBA biological aspect of ancestor; IEA electronic annotation; ISS sequence or structural similarity

The process in which a relatively unspecialized cell acquires specialized features of a brown adipocyte, an animal connective tissue cell involved in adaptive thermogenesis. Brown adipocytes contain multiple small droplets of triglycerides and a high number of mitochondria.

Genes annotated directly (2):
- ADIG (adipogenin): involved in, IBA; IEA
- PPARG (peroxisome proliferator activated receptor gamma): involved in, ISS

Genes annotated directly: involved in, IEA (5):
- YTHDC1 (YTH N6-methyladenosine RNA binding protein C1)
- CEBPB (CCAAT enhancer binding protein beta)
- FFAR4 (free fatty acid receptor 4)
- ZNF516 (zinc finger protein 516)
- SLC39A13 (solute carrier family 39 member 13)

Identifier: GO:0050873
Synonyms: brown adipocyte cell differentiation; brown adipocyte differentiation
Parent terms: is a fat cell differentiation
